Organism: Caenorhabditis elegans
Source: WormEnrichr library Coexpression Predicted GO Biological Process 2018
Set type: genes predicted for the term from their co-expression with genes already linked to it

Genes (150):
lev-1 unc-75 zag-1 cal-4 ric-19 E02A10.3 apb-1 npr-3 aex-3 pag-3 exc-9 arl-3 apl-1 cka-2 cdka-1 jkk-1 dyf-1 tyra-3 rgs-1 efn-2 unc-14 twk-23 glc-3 mapk-15 bug-1
unc-115 vps-25 F47G4.4 daf-10 aptf-1 tbx-2 che-13 unc-30 jnk-1 lgc-38 lad-2 cwn-1 acy-1 unc-43 vab-3 syd-1 cwn-2 eat-16 sad-1 npr-18 inpp-1 cmk-1 unc-4 ceh-20 mcp-1
sup-12 ast-1 che-12 mps-2 stn-1 rabr-1 goa-1 npr-16 osm-12 exc-7 madd-4 pros-1 mig-2 jbts-14 irk-1 ceh-6 rrc-1 twk-35 rhgf-2 twk-17 ift-20 osm-5 ags-3 dyf-6 mig-10
nab-1 B0198.3 marc-4 sol-1 C56G2.4 C09G1.4 ftt-2 ceh-31 mec-2 unc-129 lin-39 asd-2 cog-1 unc-3 lgc-39 atat-2 sym-2 ift-81 lin-11 dsh-1 F10E7.9 kal-1 odr-2 snt-3 unc-47
svh-5 che-2 glr-1 mab-9 mks-3 dyf-18 lrch-1 ceh-24 lim-4 rgs-3 daf-19 elt-6 calf-1 dma-1 lgc-57 ceh-34 ceh-48 cha-1 his-71 tyra-2 cpna-5 sfrp-1 fax-1 unc-86 gar-2
ubc-17 unc-25 unc-41 bbs-8 dyf-19 sng-1 atf-2 ldb-1 egl-30 sox-3 vab-9 sdn-1 ifta-2 unc-6 glr-8 ric-3 egl-47 ser-2 snn-1 cpd-2 cdkl-1 acr-14 twf-2 Y67D8C.9 ptb-1

Gene set: regulation of cation channel activity (GO:2001257)
